microRNA set: cytoskeleton-dependent cytokinesis
Species: Homo sapiens
Database: miEAA, miRPathDB GO Biological process mature

microRNAs (7):
hsa-miR-133b hsa-miR-210-3p hsa-miR-432-5p hsa-miR-192-5p hsa-miR-132-3p hsa-miR-215-5p hsa-miR-223-3p
